GATM (Homo sapiens): relations recorded in curated interaction databases

GATM interacts with ADAMTSL4 (IntAct) [PMID 32814053]; BECN1 (IntAct) [PMID 32814053]; COMMD10 (IntAct) [PMID 32814053]; CYP2E1 (BioGRID) [PMID 21988832]; DBT (BioGRID) [PMID 33961781]; DISC1 (IntAct) [PMID 31413325]; EIF2B4 (IntAct) [PMID 32814053]; GRB10 (IntAct) [PMID 32814053]; ITGB3BP (IntAct) [PMID 32814053]; LCOR (IntAct) [PMID 35914814]; LPIN1 (IntAct) [PMID 32814053]; MAPT (BioGRID) [PMID 36634849]; PDE4DIP (IntAct/BioGRID) [PMID 28514442, 33961781]; RHOG (BioGRID) [PMID 31871319]; RPUSD4 (IntAct) [PMID 32814053]; SCGB1A1 (IntAct) [PMID 32814053]; SIRPG (IntAct) [PMID 32814053]; SLC35A5 (BioGRID) [PMID 33961781]; TAX1BP1 (BioGRID) [PMID 33545068]; TMEM185A (IntAct) [PMID 32814053]; TMPRSS11E (BioGRID) [PMID 33961781]; TNFAIP1 (IntAct) [PMID 32814053]; TNIK (IntAct) [PMID 31413325]; TRIM67 (BioGRID) [PMID 36215168]; WDR88 (IntAct) [PMID 32814053].